Phenotype: adult labral sense organ
Species: Drosophila melanogaster
Database: FlyBase phenotype annotations (phenotypic class, or the anatomical structure affected)
Description: Sense organ that extends along the adult hypopharynx. It comprises a heterogeneous group of nine sensilla, numbered from proximal to distal, containing a total of 8 mechanosensory and 10 gustatory receptor neurons. Three of these sensilla are gustatory, one with 3 neurons and the others with one each. The remaining 6 sensilla are mechanosensory (Nayak and Singh, 1985). It develops from the dorsal pharyngeal sense organ.
Identifier: FBbt:00004146
Synonyms: adult labial organ; LSO; lso
Parent terms: is a adult sense organ; is a pharyngeal sense organ; part of adult hypopharynx

Genes whose perturbation gives this phenotype (3):
- croc (crocodile): croc<5F59> PMID:7915837
- hkb (huckebein): hkb<2> PMID:7915837
- tor (torso): tor<4> PMID:7915837
